GO term: regulation of developmental growth
Species: Drosophila melanogaster
Database: Gene Ontology annotations
Description: Any process that modulates the frequency, rate or extent of developmental growth.
Identifier: GO:0048638
Parent terms: is a regulation of growth; is a regulation of developmental process
Regulates: regulates developmental growth
Child terms with annotated genes: regulation of synaptic assembly at neuromuscular junction (122); regulation of axon extension (23); regulation of multicellular organism growth (48); regulation of imaginal disc growth (40); regulation of organ growth (38); positive regulation of developmental growth (107); negative regulation of developmental growth (91); regulation of sprouting of injured axon (4); regulation of dendrite extension (1)
Aspect: biological process
Evidence codes: IEA electronic annotation; IGI genetic interaction; IMP mutant phenotype

Genes annotated directly (5):
- Cyp6t3 (Cytochrome P450 6t3): involved in, IMP PMID:21980261
- Hr4 (Hormone receptor 4): involved in, IMP PMID:21980261
- Ilp8 (Insulin-like peptide 8): involved in, IMP PMID:22556251; IMP PMID:26441350; IMP PMID:27874005
- Lgr3 (Leucine-rich repeat-containing G protein-coupled receptor 3): involved in, IGI with Ilp8 PMID:26429885; IGI with Ilp8 PMID:26441350
- Rae1 (Rae1): involved in, IMP PMID:27494403

Genes annotated directly: involved in, IEA (4):
- stan (starry night)
- Pdk1 (Phosphoinositide-dependent kinase 1)
- crb (crumbs)
- ft (fat)

Further genes annotated to more specific terms (234):
yki, Fbxl7, PICK1, Liprin-alpha, Strip, Egfr, hiw, TBPH, ex, stau, Nos, mir-958, usp, dysc, Cul2, sfl, bif, alpha-Spec, gig, Eps-15, Octbeta2R, Rheb, Cdk5, Rab8, Tl,
Akt, Pi3K92E, Wbp2, nmo, RtGEF, lig, rictor, spas, Mob4, mbt, mir-8, veli, Raf, Kat60, HSPC300, trio, LanA, sbb, raptor, dsh, Zyx, Med, gt, Snx16, Dad,
plum, sNPF, unc-104, Tbce, CaMKII, atl, ringer, dbo, RASSF8, spartin, Fak, PIP4K, ago, sgg, Ac76E, sav, Mad, metro, dpp, sNPF-R, shot, Sdr, btl, foxo, trbl,
Nsf2, lic, nanos, cpb, Tsc1, hid, Ns1, Vav, Nf1, CG42638, Hipk, cup, Mob2, Fsn, Ank2, pico, Cip4, Synd, mnb, Arp2, slo, pcm, Syx7, futsch, fz,
Tctp, simj, Tao, sax, Galphao, Sin1, pip, dally, PIP5K59B, Desat1, htl, Tace, Vang, pk, mir-289, Pi4KIIIalpha, Sdc, mir-315, Syn2, wap, dj-1beta, pnut, Ube3a, Src64B, Tcs5,
mTor, InR, SkpA, pum, kibra, TSG101, vito, spin, wbl, Gbp1, Fas2, Wnt5, Hsc70-3, bchs, Syn1, p53, Rac1, l(2)gl, scb, chic, Xbp1, Arp3, dachs, tap, Arfip,
Ras85D, beta-Spec, Smn, Rabex-5, Abp1, Ythdf, dlp, Syp, Rassf, kuz, ssp, caz, Patr-1, Cdc42, Git, CG10508, scrib, wg, mr, stj, Src42A, RhoGAP68F, mir-ban, ena, Hr51,
tsl, wit, cic, fkh, cac, Ire1, Ubx, mir-9a, mir-252, Fmr1, p38b, Octbeta1R, Orct2, ebi, Seipin, gbb, brat, Actbeta, Sec8, nwk, Ilp2, Cul5, CadN, Ide, Itgbn,
Pten, Mer, WASp, dar1, Rox8, egr, Smox, Ilp6, Liprin-gamma, step, tkv, btsz, kis, upd2, wnd, CASK, Csk, Abl, Pak, spict, ewg, jub, RhoGAP92B, ey, tor,
Ptp61F, wts, Lar, Syx4, mir-219, Myc, Trpml, dlg1, chico
